microRNA set: negative regulation of fibroblast growth factor receptor signaling pathway involved in ureteric bud formation (GO:2000703)
Species: Homo sapiens
Database: miEAA, GO Annotations indirect mature

microRNAs (7):
- hsa-miR-29b-3p
- hsa-miR-24-3p
- hsa-miR-10b-5p
- hsa-miR-92a-3p
- hsa-miR-1-3p
- hsa-miR-132-3p
- hsa-miR-27a-3p
